PKN1
Homo sapiens, miEAA, NPInter mature

microRNAs (3):
hsa-miR-296-3p, hsa-miR-328-3p, hsa-miR-425-5p
